# GCAAGAC

Organism: Homo sapiens
Source: miEAA, miRBase Seed family mature

microRNAs (1):
- hsa-miR-4696
